Organism: Mus musculus
Source: Alliance of Genome Resources curated wild-type expression
Aspect: anatomical structure

Genes expressed here (11):
- Btg3 (BTG anti-proliferation factor 3): (TS24, knock-in reporter) PMID:19234306
- Cma1 (chymase 1, mast cell): (TS26, RNA in situ) PMID:16777228
- Ctsk (cathepsin K): (TS26, immunohistochemistry) PMID:10234569
- Fam91a1 (family with sequence similarity 91, member A1): (TS23, RNA in situ) PMID:21267068
- Lasp1 (LIM and SH3 protein 1): (TS28, RNA in situ) PMID:19378260
- Msrb3 (methionine sulfoxide reductase B3): (TS23, RNA in situ) PMID:21267068
- Ptp4a1 (protein tyrosine phosphatase 4a1): (TS26, RNA in situ) PMID:10194868
- Rarg (retinoic acid receptor, gamma): (TS23, RNA in situ) PMID:21267068
- Sorbs1 (sorbin and SH3 domain containing 1): (TS23, RNA in situ) PMID:21267068
- Tpsb2 (tryptase beta 2): (TS26, RNA in situ) PMID:16777228
- Trpv4 (transient receptor potential cation channel, subfamily V, member 4): (TS28, knock-in reporter) PMID:33620083

Further genes annotated to more specific terms (1):
Cdh2

Structure: lumbar vertebra
Identifier: EMAPA:18007
Parent terms: is a vertebra; part of axial skeleton lumbar region
Child terms with annotated genes: L1 vertebra (1)
